Disease: extrinsic allergic alveolitis
Species: Mus musculus
Database: Alliance of Genome Resources disease annotations
Description: An interstitial lung disease involving inflammation of alveoli and smallest airways (bronchioles) of the lung caused by an allergic reaction to inhaled organic dusts containing microorganisms or proteins, and chemicals. Symptoms include chills, cough, fever, malaise, shortness of breath, loss of appetite and weight loss.
Identifier: DOID:841
Synonyms: extrinsic allergic alveolitides; hypersensitivity pneumonitides; hypersensitivity pneumonitis
Parent terms: is a respiratory allergy; is a interstitial lung disease
Child terms with annotated genes: bird fancier's lung (1); farmer's lung (1)
Evidence codes: IEA electronic annotation

Associated genes (17):
- Tnc (tenascin C): marker via orthology, IEA based on TNC (Hsa)
- Il1b (interleukin 1 beta): marker via orthology, IEA based on IL1B (Hsa) | implicated via orthology, IEA based on Il1b (Rno)
- Vegfa (vascular endothelial growth factor A): marker via orthology, IEA based on VEGFA (Hsa)
- Cyp2e1 (cytochrome P450, family 2, subfamily e, polypeptide 1): marker via orthology, IEA based on CYP2E1 (Hsa)
- Tnfrsf1b (tumor necrosis factor receptor superfamily, member 1b): marker via orthology, IEA based on TNFRSF1B (Hsa)
- Cxcr3 (C-X-C motif chemokine receptor 3): marker via orthology, IEA based on CXCR3 (Hsa)
- Tnfrsf1a (tumor necrosis factor receptor superfamily, member 1a): marker via orthology, IEA based on TNFRSF1A (Hsa)
- Il13 (interleukin 13): implicated via orthology, IEA based on Il13 (Rno)
- Cxcl10 (C-X-C motif chemokine ligand 10): marker via orthology, IEA based on CXCL10 (Hsa)
- Ccl5 (C-C motif chemokine ligand 5): marker via orthology, IEA based on CCL5 (Hsa)
- Tap1 (transporter 1, ATP-binding cassette, sub-family B (MDR/TAP)): implicated via orthology, IEA based on TAP1 (Hsa)
- Tnf (tumor necrosis factor): implicated via orthology, IEA based on TNF (Hsa)
- Sftpa1 (surfactant associated protein A1): marker via orthology, IEA based on SFTPA1 (Hsa)
- Nos2 (nitric oxide synthase 2, inducible): marker via orthology, IEA based on NOS2 (Hsa)
- Ace (angiotensin I converting enzyme): marker via orthology, IEA based on ACE (Hsa)
- Ccr3 (C-C motif chemokine receptor 3): marker via orthology, IEA based on CCR3 (Hsa)
- Cxcl9 (C-X-C motif chemokine ligand 9): marker via orthology, IEA based on CXCL9 (Hsa)

Further genes annotated to more specific terms (1):
Muc1
